PC(20:3(8Z,11Z,14Z)/20:3(5Z,8Z,11Z))
Homo sapiens, Harmonizome dataset HMDB Metabolites of Enzymes

Link: http://www.hmdb.ca/metabolites/HMDB08408
Set type: metabolite
Association: protein-metabolite associations by manual literature curation
Measurement: association by literature curation

Genes (77):
PLA2G12A, PLA2G2C, PLA2G2E, PLTP, PCYT1A, PLA2G4B, CLC, PCTP, PLA2G2A, PITPNM1, ATP8B2, PLB1, PLA2G4A, ATP8B4, ATP9A, PEBP1, PTDSS1, PLD4, PCYT1B, ATP8A2, APOA5, PLA2G4F, LYPLA2, PLA2G1B, LCAT,
PLA2G4D, ATP11B, PLSCR2, CEPT1, PITPNB, PLSCR3, PLCD3, BDH1, ATP10B, PLA2G6, PLD2, PLSCR1, PEMT, ATP8B3, CHKA, PLA2G10, SCGB1A1, CHPT1, PLA2G4C, PLA2G2F, PLSCR5, PITPNA, PLA2G4E, SGMS1, PLD3,
LPCAT1, ATP11C, ATP8B1, PITPNM3, PLA2G3, MOGAT2, ARFGAP1, PLA2G5, LPCAT2, LPCAT3, PLA2G2D, PLA2G15, ABCB4, PITPNM2, ATP10A, LYPLA1, PNPLA6, PLD1, SGMS2, PLSCR4, ATP11A, PLD6, ATP8A1, PEBP4, LRAT,
ATP10D, PLA2G12B
